Organism: Homo sapiens
Source: Enrichr library Reactome 2022
Set type: genes taking part in a curated pathway
Resource: https://reactome.org/download-data

Genes (80):
RPS27A RNF4 H2BC14 ARTN ATM TOP3A CDK2 TIPIN TOPBP1 UBB UBE2V2 H2BC4 H4C15 CCNA2 RAD50 SUMO2 H2BC26 RAD9B PPP4R2 KAT5 RFC2 SIRT6 RRAD H2BC3 BARD1
RAD9A POLR1A H2BC11 ABRAXAS1 CLSPN RPA3 H2BC17 H3-4 UIMC1 BRCA1 BLM H2BC12L TP53BP1 BABAM2 H2BC9 BRCC3 ATRIP UBC SERPINA2 CHEK1 H2BC15 RNF168 HUS1 RNF8 H2BC13
CCNA1 UBE2N RMI2 H2BC1 NSD2 RAD17 EXO1 BABAM1 BRIP1 MDC1 RHNO1 H2BC12 RBBP8 UBE2I PPP4C H2BC21 DNA2 WRN POLR1B H2BC5 TIMELESS RMI1 H2AX RFC3 UBA52
RFC5 PIAS4 RFC4 MRE11 HERC2

Set: Processing Of DNA Double-Strand Break Ends R-HSA-5693607
